Organism: Drosophila melanogaster
Source: GTRD 18.06
Method: at least one ChIP-seq meta-cluster of the factor in the promoter, -1000 to +100 bp from the transcription start site

Bound genes (524):
14-3-3zeta, abd-A, Abd-B, Act42A, Act5C, Agps, Ahcy, akirin, Akt, Alh, alph, Amun, aos, ap, AP-1sigma, Appl, Aps, ara, ari-1, ASPP, asRNA:CR42547, asRNA:CR43898, asRNA:CR43957, asRNA:CR44169, asRNA:CR44340,
asRNA:CR44429, asRNA:CR44982, asRNA:CR45132, asRNA:CR45143, asRNA:CR45270, asRNA:CR45874, asRNA:CR45924, asRNA:CR46082, asRNA:CR46093, asRNA:CR46104, Asx, Atg4b, Atg8a, atl, ATPsynE, ATPsyngamma, Atx2, Atxn7, Axud1, B-H1, bab2, bbx, BCL7-like, bi, bnl,
bowl, brk, bru2, bru3, brwl, BTBD9, btd, byn, cad, CalpA, caps, caup, Cdk4, CG10055, CG10098, CG10321, CG10602, CG10731, CG11089, CG11151, CG11655, CG11825, CG12112, CG12159, CG12863,
CG12895, CG12896, CG12974, CG13484, CG13912, CG14762, CG15601, CG1628, CG16717, CG17068, CG17600, CG17977, CG18766, CG2889, CG2993, CG30105, CG30159, CG3061, CG31041, CG31140, CG31141, CG31223, CG31279, CG31381, CG31688,
CG31928, CG32264, CG32767, CG32772, CG33111, CG33453, CG33465, CG34015, CG42637, CG42699, CG42741, CG4293, CG43248, CG44774, CG45218, CG4949, CG4970, CG5569, CG5793, CG5823, CG5828, CG6106, CG6333, CG6424, CG6592,
CG6656, CG6693, CG6867, CG6891, CG6928, CG6983, CG7326, CG7430, CG7582, CG8414, CG8635, CG8814, CG9114, CG9166, CG9205, CG9331, CG9784, CG9839, CheB93b, chinmo, ci, cib, Cka, CkIalpha, cnc,
conv, corto, COX7AL2, Cpes, Cpr, Cpsf160, CR15345, CrebB, CstF64, ct, Cul1, cv, D, dac, dachs, dan, dbo, dbr, Dek, Dfd, dikar, disco, disco-r, dj-1beta, Dll,
DnaJ-1, dnc, Doc1, Doc2, dpp, Dr, Drat, drm, dsx, dtn, dup, dve, e(r), E5, EcR, eff, Eglp4, egr, eIF3b, eIF4A, eIF4E1, eIF4G2, eIF4H1, Eip74EF, Eip78C,
ems, en, EndoGI, erm, eve, exex, eyg, fand, FBgn0003888, FBgn0004364, FBgn0025683, FBgn0026370, FBgn0028993, FBgn0029899, FBgn0035987, FBgn0086080, FBgn0086081, FBgn0263039, FBgn0267912, FBgn0284250, Fbxl7, fd96Cb, Fen1, fkh, Flad1,
FoxK, frj, fs(1)h, ftz-f1, fus, fy, Galphai, Galphao, Gbeta13F, gce, Gfat2, Gli, GluProRS, Glyp, Got2, Gp150, grh, grn, gro, gsb, Gug, Gyc76C, Gycalpha99B, H15, HDAC1,
HDAC6, HGTX, hh, Hibch, His3.3B, HmgZ, Hml, Hmt4-20, hng2, homer, Hph, hrg, Hsc70-4, Hsp27, Hsp68, Hsp70Ba, hth, hts, Idh3a, Ifrd1, Imp, InR, IntS6, inv, Ip6k,
jigr1, jing, jvl, kay, Klp10A, KP78a, KP78b, Kua, lab, Lap1, larp, lawc, lbe, lbl, lectin-22C, lig, Lim1, Liprin-alpha, lncRNA:CR30055, lncRNA:CR32111, lncRNA:CR42719, lncRNA:CR43126, lncRNA:CR43314, lncRNA:CR43431, lncRNA:CR43459,
lncRNA:CR43496, lncRNA:CR43498, lncRNA:CR43650, lncRNA:CR43651, lncRNA:CR44034, lncRNA:CR44092, lncRNA:CR44206, lncRNA:CR44334, lncRNA:CR44415, lncRNA:CR44499, lncRNA:CR44593, lncRNA:CR44713, lncRNA:CR44933, lncRNA:CR44991, lncRNA:CR45267, lncRNA:CR45352, lncRNA:CR45363, lncRNA:CR45530, lncRNA:CR45540, lncRNA:CR45552, lncRNA:CR45559, lncRNA:CR45643, lncRNA:CR45939, lncRNA:CR46000, lncRNA:CR46009,
lncRNA:CR46075, lncRNA:CR46085, lncRNA:CR46258, lncRNA:CR46336, lobo, lola, mab-21, mam, mamo, MAPk-Ak2, mbt, Mccc1, Mef2, mei-S332, Mfe2, MFS10, Mhcl, mid, mip40, mir-279, mir-4968, mir-4981, mir-9377, mirr, Mo25,
Mob2, Moca-cyp, moody, mor, mri, mRpL13, mRpL2, mRpS18B, mrt, msi, msn, MTA1-like, mthl10, Mvl, mys, N, NANS, Nedd4, nej, NimC3, NK7.1, noc, nocte, Nost, Npc2a,
Nprl3, nsl1, NTPase, nub, Nup35, Nup50, Oatp74D, oc, opa, Optix, Orct2, Osbp, otp, P5cr-2, Patronin, Pde8, pdm3, Pez, Pfrx, PGAP1, ph-d, ph-p, Pkc98E, pnr, pnt,
PolD1, Pp1-87B, prd, PRL-1, pros, Prx6b, Prx6c, Psc, psq, Ptp61F, Ptx1, puc, px, PyK, pzg, Rab5, Rac2, Rack1, Rala, RanBPM, RapGAP1, Rcd-1, rdgA, rdx, red,
Rfx, Rh5, Rho1, RhoGAPp190, rib, Rip11, rn, ro, robo1, RpL3, RpL7A, Rtel1, Rtnl1, rtv, run, salm, scny, Scr, sd, Sec23, sgll, shn, skd, SkpA, slp1,
Slu7, sm, SMC1, SNF4Agamma, snoRNA:Dek-a, snoRNA:Me18S-C1096, snoRNA:Me18S-G1952, snoRNA:Me28S-C3227a, snoRNA:Me28S-C3227b, snoRNA:Me28S-U1848, so, Sox21b, SoxN, Sp1, Spase22-23, sqh, Src64B, ss, ssp3, Su(dx), Su(z)2, svp, Syx13, T48, TAF1C-like,
tai, Tao, tara, Ten-a, tey, THADA, Tlk, Tm1, tmod, toy, Tpi, Traf4, Trf4-1, trh, tRNA:Ala-TGC-1-1, tRNA:Gln-CTG-4-1, tRNA:Leu-CAA-2-3, tRNA:Ser-GCT-1-1, tRNA:Ser-GCT-2-4, tRNA:Ser-GCT-2-5, tRNA:Thr-AGT-1-4, tsh, tup, tutl, Ubi-p5E,
Ubqn, unc-4, unc-5, Unr, ush, Usp1, Usp10, Usp47, Usp5, vg, Vha16-1, Vha55, VhaPPA1-2, vig, vri, Vrp1, Vsx1, Vsx2, vvl, wapl, wcy, wg, Wsck, Xrp1

Factor: CG8478 (Q961C3)
